PHF3 (Homo sapiens): relations recorded in curated interaction databases

PHF3 interacts with ACTC1 (BioGRID) [PMID 30890647]; ANAPC15 (BioGRID) [PMID 33961781]; ANKRD50 (BioGRID) [PMID 33961781]; APEX1 (BioGRID) [PMID 34079125]; AR (IntAct/BioGRID) [PMID 33640491]; ASF1A (BioGRID) [PMID 34079125]; ATF1 (BioGRID) [PMID 35271311]; BMI1 (BioGRID) [PMID 24457600]; BRD4 (BioGRID) [PMID 32416067]; CBX3 (BioGRID) [PMID 34079125]; CCL3 (BioGRID) [PMID 33961781]; CCNF (BioGRID) [PMID 36114006]; CFTR (IntAct) [PMID 36012204]; CIC (BioGRID) [PMID 29844126]; CLK1 (BioGRID) [PMID 26167880]; CPSF6 (BioGRID) [PMID 35271311]; CUL3 (BioGRID) [PMID 35563538]; CYCS (BioGRID) [PMID 33961781]; DCPS (BioGRID) [PMID 29478914]; DDX23 (BioGRID) [PMID 34079125]; DOT1L (BioGRID) [PMID 35850772]; DPM2 (BioGRID) [PMID 33961781]; EGLN3 (BioGRID) [PMID 26972000]; ESR1 (IntAct/BioGRID) [PMID 31527615]; ESR2 (BioGRID) [PMID 29509190].
PHF3 interacts with FUS (BioGRID) [PMID 35271311]; GAGE5 (BioGRID) [PMID 33961781]; H1-2 (IntAct/BioGRID) [PMID 30021884]; H1-5 (IntAct/BioGRID) [PMID 30021884]; H2AJ (BioGRID) [PMID 33961781]; H2BC10 (BioGRID) [PMID 34079125]; H2BC21 (BioGRID) [PMID 35271311]; H2BC4 (BioGRID) [PMID 34079125]; H2BC6 (BioGRID) [PMID 34079125]; H2BC7 (BioGRID) [PMID 34079125]; H2BC8 (BioGRID) [PMID 34079125]; H3-3A (BioGRID) [PMID 36089195]; H3-3B (BioGRID) [PMID 36089195]; H3-4 (IntAct/BioGRID) [PMID 30021884]; H3C1 (IntAct/BioGRID) [PMID 29568061, 36089195]; H3C10 (IntAct/BioGRID) [PMID 29568061, 36089195]; H3C11 (IntAct/BioGRID) [PMID 29568061, 36089195]; H3C12 (IntAct/BioGRID) [PMID 29568061, 36089195]; H3C2 (IntAct/BioGRID) [PMID 29568061, 36089195]; H3C3 (IntAct/BioGRID) [PMID 29568061, 36089195]; H3C4 (IntAct/BioGRID) [PMID 29568061, 36089195]; H3C6 (IntAct/BioGRID) [PMID 29568061, 36089195]; H3C7 (IntAct/BioGRID) [PMID 29568061, 36089195]; H3C8 (IntAct/BioGRID) [PMID 29568061, 36089195]; H4C1 (BioGRID) [PMID 30804502].
PHF3 interacts with H4C11 (BioGRID) [PMID 30804502]; H4C12 (BioGRID) [PMID 30804502]; H4C13 (BioGRID) [PMID 30804502]; H4C14 (BioGRID) [PMID 30804502]; H4C15 (BioGRID) [PMID 30804502]; H4C16 (BioGRID) [PMID 30804502]; H4C2 (BioGRID) [PMID 30804502]; H4C3 (BioGRID) [PMID 30804502]; H4C4 (BioGRID) [PMID 30804502]; H4C5 (BioGRID) [PMID 30804502]; H4C6 (BioGRID) [PMID 30804502]; H4C8 (BioGRID) [PMID 30804502]; H4C9 (BioGRID) [PMID 30804502]; HECW2 (BioGRID) [PMID 24163370]; HMGA1 (IntAct/BioGRID) [PMID 30021884]; HNRNPA1 (BioGRID) [PMID 34079125]; ID2 (IntAct/BioGRID) [PMID 28514442, 33961781]; MALL (BioGRID) [PMID 33961781]; MAPK1 (IntAct/BioGRID) [PMID 33961781, 34591642]; MAPK3 (IntAct/BioGRID) [PMID 23602568, 32707033]; MAPKAPK2 (BioGRID) [PMID 33961781]; MDC1 (IntAct/BioGRID) [PMID 29656893]; MYC (BioGRID) [PMID 35013218, 36424410]; MYCN (BioGRID) [PMID 35013218]; MYH9 (IntAct/BioGRID) [PMID 30021884].
PHF3 interacts with NDC80 (BioGRID) [PMID 33961781]; NIFK (IntAct/BioGRID) [PMID 30021884]; NR3C1 (IntAct) [PMID 20195357]; ORC1 (IntAct/BioGRID) [PMID 26496610]; PARP1 (BioGRID) [PMID 34079125]; PCBP1 (BioGRID) [PMID 27684187]; PHB1 (IntAct) [PMID 20195357]; PLEKHA4 (BioGRID) [PMID 31091453]; PML (BioGRID) [PMID 34795231]; POLR1G (BioGRID) [PMID 34079125]; POLR2C (BioGRID) [PMID 34079125]; PRNP (BioGRID) [PMID 36543142]; PRPF3 (BioGRID) [PMID 24981860]; PYHIN1 (BioGRID) [PMID 28077445]; RAF1 (BioGRID) [PMID 36244648]; RNF4 (BioGRID) [PMID 29180619]; RPL35A (BioGRID) [PMID 33961781]; RPS27A (BioGRID) [PMID 30021884]; RSL1D1 (IntAct/BioGRID) [PMID 30021884]; SAA1 (BioGRID) [PMID 33961781]; SFN (IntAct/BioGRID) [PMID 36931259]; SIRT6 (BioGRID) [PMID 34244565]; SIRT7 (BioGRID) [PMID 22586326]; SNRPA (BioGRID) [PMID 35271311]; SNRPB (BioGRID) [PMID 35271311].
PHF3 interacts with SNRPC (BioGRID) [PMID 35271311]; SNRPF (BioGRID) [PMID 35271311]; SSRP1 (BioGRID) [PMID 35271311]; STAU1 (BioGRID) [PMID 36232890]; SUMO2 (BioGRID) [PMID 32786267]; SUPT5H (IntAct/BioGRID) [PMID 26496610, 29395067, 35271311]; TACO1 (BioGRID) [PMID 24981860]; TERF2IP (BioGRID) [PMID 34079125]; TIPARP (BioGRID) [PMID 35439318]; TMA16 (IntAct/BioGRID) [PMID 28514442, 33961781]; TMSB4Y (BioGRID) [PMID 33961781]; TOP1 (BioGRID) [PMID 35271311]; TPX2 (BioGRID) [PMID 33961781]; TRIM25 (BioGRID) [PMID 29117863]; TRIM55 (BioGRID) [PMID 31391242]; UBA52 (IntAct/BioGRID) [PMID 30021884]; UBB (BioGRID) [PMID 30021884]; UBC (BioGRID) [PMID 30021884]; UQCR11 (BioGRID) [PMID 33961781]; USP37 (BioGRID) [PMID 26299517]; VIRMA (BioGRID) [PMID 29507755]; XRCC6 (BioGRID) [PMID 30585729]; YWHAB (IntAct/BioGRID) [PMID 28514442, 33961781]; YWHAG (IntAct/BioGRID) [PMID 28514442, 33961781, 36931259]; YWHAH (IntAct/BioGRID) [PMID 28514442, 33961781, 36931259].
PHF3 interacts with YWHAZ (IntAct/BioGRID) [PMID 26496610, 36931259]; ZNF330 (BioGRID) [PMID 34079125]; ZNF677 (BioGRID) [PMID 33961781]; ZRANB1 (BioGRID) [PMID 35944360].